DNA strand elongation involved in DNA replication
Escherichia coli K-12, Gene Ontology annotations

The process in which an existing DNA strand is extended by activities including the addition of nucleotides to the 3' end of the strand, complementary to an existing template, as part of DNA replication.

Identifier: GO:0006271
Synonyms: DNA replication elongation
Parent terms: is a DNA strand elongation; part of DNA-templated DNA replication
Child terms with annotated genes: leading strand elongation (3); lagging strand elongation (4)
Aspect: biological process
Evidence codes: IBA biological aspect of ancestor; IDA direct assay; IGI genetic interaction

Genes annotated directly (2):
- dnaN (beta sliding clamp): acts upstream of or within, IDA PMID:3519609 | involved in, IBA
- dnaC (DNA replication protein DnaC): acts upstream of or within, IGI with dnaB PMID:6277866

Further genes annotated to more specific terms (4):
- holE (DNA polymerase III subunit theta)
- dnaE (DNA polymerase III subunit alpha)
- dnaQ (DNA polymerase III subunit epsilon)
- ygdG (flap endonuclease)
